Disease: cone-rod dystrophy 10
Species: Mus musculus
Database: Alliance of Genome Resources disease annotations
Description: A cone-rod dystrophy that has material basis in compound heterozygous mutation in the SEMA4A gene on chromosome 1q22.
Identifier: DOID:0111017
Synonyms: CORD10
Parent terms: is a cone-rod dystrophy; is a retinitis pigmentosa
Evidence codes: IEA electronic annotation

Associated genes (1):
- Sema4a (sema domain, immunoglobulin domain (Ig), transmembrane domain (TM) and short cytoplasmic domain, (semaphorin) 4A): implicated via orthology, IEA based on SEMA4A (Hsa)
